# Leukocytoclastic vasculitis

Organism: Homo sapiens
Source: DisGeNET, all sources
Class: Disease or Syndrome

Score 0.1 to 0.3 (1):
- CFI (complement factor I)

Score below 0.1, mostly text-mined (10):
ALK, CX3CR1, CYP19A1, FCGR2A, FCGR2B, CX3CL1, VWF, FCGR2C, GNLY, EML4

UMLS: C2973529
